positive regulation of intraciliary retrograde transport
Macaca mulatta, Gene Ontology annotations

Any process that activates or increases the frequency, rate or extent of intraciliary retrograde transport.

Identifier: GO:1905801
Synonyms: positive regulation of intraflagellar retrograde transport; up regulation of intraciliary retrograde transport; up regulation of intraflagellar retrograde transport; up-regulation of intraciliary retrograde transport; up-regulation of intraflagellar retrograde transport; upregulation of intraciliary retrograde transport
Parent terms: is a positive regulation of intracellular transport; is a regulation of intraciliary retrograde transport
Regulates: positively regulates intraciliary retrograde transport
Aspect: biological process
Evidence codes: IEA electronic annotation

Genes annotated directly (1):
- GRK2 (G protein-coupled receptor kinase 2): involved in, IEA
